Organism: Homo sapiens
Source: Rat Genome Database disease ontology annotations
Evidence codes: IAGP association of genotype and phenotype

Genes annotated directly (1):
- ELAC2 (elaC ribonuclease Z 2): IAGP from ClinVar; IAGP from OMIM; IAGP from ClinVar PMID:25741868; 2 more

Disease: combined oxidative phosphorylation deficiency 17
A combined oxidative phosphorylation deficiency characterized by onset in the first years of life of severe hypertrophic cardiomyopathy that has material basis in homozygous or compound heterozygous mutation in the ELAC2 gene on chromosome 17p12.
Identifier: DOID:0111496
Synonyms: COMBINED OXIDATIVE PHOSPHORYLATION DEFECT TYPE 17; COXPD17
Parent terms: is a autosomal recessive disease; is a combined oxidative phosphorylation deficiency
